microRNA: gga-miR-26a-2-5p
Species: Gallus gallus
Database: miRDB v6.0
Method: targets predicted by MirTarget, scored from 50 to 100; a score above 80 is most likely real

Predicted targets, score 80 to 90 (188):
ABHD18, ADAM23, ADAM9, ADAMTS19, ADAMTS6, ADM, AGRN, ALDH5A1, ANKRD13A, AP1S2, ARL4A, ATXN3, AURKB, B4GALNT3, BBX, BCL11A, BCR, BGN, C20H20ORF24, CACNA1C, CCDC186, CCDC59, CD164, CDADC1, CDK2AP1,
CDK6, CDKN2AIP, CEP97, CHMP7, CILP, CISH, CLDN5, CNTN3, CPED1, CPT2, CRCP, CRLF3, CSNK2A1, DAB2, DAPK1, DCUN1D3, DDI2, DDX17, DDX60, DGKH, DHCR7, DYNLT3, EDARADD, EIF3A, EIF4G2,
ELAVL2, ERAP1, ERO1B, ETF1, EVX2, EZH2, FAM171A1, FGD3, FRMD4B, FSTL1, G3BP2, GDPD4, GFOD2, GGA3, GLOD5, GLRB, GPCPD1, GSK3A, GSN, GTF2A1, H4C35, HDHD5L, HESX1, HMBS, HOXA5,
IFIH1, IFNAR1, ITGB8, KBTBD8, KCNJ2, KCNK5, KCNN2, KCNS1, KIAA0319L, KIAA2013, KIF2A, KLF4, KMT5A, LIG4, LMTK2, LOXL2, MAEA, MDN1, MFSD8, MIER3, MMP16, MSANTD1, MTX2, NAA15, NAP1L4,
NDC80, NEK6, NHS, NSUN3, NUDT7, PAG1, PAK6, PAN3, PAWR, PCNX1, PDCD10, PECAM1, PECR, PEDS1, PHF6, PHRF1, PIK3R3, PIM3, PLCXD2, PLEKHH1, PLOD1, PLXNA2, POLR3G, PPIG, PPP1R3D,
PPP1R42, PPP4R1, PRDX1, PRELID3B, PSAT1, PSMG1, PTP4A1, RBM24, RBM46, RBSN, REEP3, RELCH, RGS1, RGS4, RNF6, RWDD3, SBNO1, SEC24A, SEMA6D, SIRAL1, SIRT6, SLC12A8, SLC22A15, SLC24A4, SLC2A13,
SLC38A6, SLC4A4, SLC5A1, SMAD1, SOX5, SPPL2C, SRGAP1, SSFA2, SSX2IP, ST6GAL2, STAR, STRADA, STYX, SYCP3, TBL1XR1, TDG, TDO2, TFDP1, THSD7A, TMC7, TMCC1, TMEM41B, TOB1, TOP1, TPPP,
TRAK1, TRMU, TSPAN7, TXLNG, UBE2E2, UBN2, UFSP2, USP9, VSTM2A, YPEL1, ZDHHC23, ZFC3H1, ZFHX4

Predicted targets, score 90 to 100 (149):
- ACBD5 (acyl-CoA binding domain containing 5)
- ACSL3 (acyl-CoA synthetase long chain family member 3)
- ADAM17 (ADAM metallopeptidase domain 17)
- ALG12 (ALG12, alpha-1,6-mannosyltransferase)
- ANKS1A (ankyrin repeat and sterile alpha motif domain containing 1A)
- ANKS1B (ankyrin repeat and sterile alpha motif domain containing 1B)
- AP1AR (adaptor related protein complex 1 associated regulatory protein)
- AP2A2 (adaptor related protein complex 2 alpha 2 subunit)
- ARHGAP21 (Rho GTPase activating protein 21)
- ATAD2B (ATPase family, AAA domain containing 2B)
- BIN1 (bridging integrator 1)
- CACFD1 (calcium channel flower domain containing 1)
- CAMSAP1 (calmodulin regulated spectrin associated protein 1)
- CARMIL1 (capping protein regulator and myosin 1 linker 1)
- CCNJL (cyclin J-like)
- CDK8 (cyclin dependent kinase 8)
- CDKN1C (cyclin dependent kinase inhibitor 1C)
- CEP170B (centrosomal protein 170B)
- CEP350 (centrosomal protein 350)
- CEP43 (centrosomal protein 43)
- CHFR (checkpoint with forkhead and ring finger domains)
- CHIA2 (acidic mammalian chitinase 2)
- CIPC (CLOCK interacting pacemaker)
- COL19A1 (collagen type XIX alpha 1 chain)
- COL1A2 (collagen type I alpha 2 chain)
- COL22A1 (collagen type XXII alpha 1 chain)
- COL5A1 (collagen type V alpha 1 chain)
- CREBZF (CREB/ATF bZIP transcription factor)
- CSNK1D (casein kinase 1 delta)
- CTTNBP2NL (CTTNBP2 N-terminal like)
- DAB1 (DAB1, reelin adaptor protein)
- DFNB59 (deafness, autosomal recessive 59)
- DLG5 (discs large MAGUK scaffold protein 5)
- DMRT3 (doublesex and mab-3 related transcription factor 3)
- DUSP5 (dual specificity phosphatase 5)
- E2F7 (E2F transcription factor 7)
- EAF2 (ELL associated factor 2)
- EHD4 (EH domain containing 4)
- ENTPD4 (ectonucleoside triphosphate diphosphohydrolase 4)
- ENTPD7 (ectonucleoside triphosphate diphosphohydrolase 7)
- EPC1 (enhancer of polycomb homolog 1)
- EPC2 (enhancer of polycomb homolog 2)
- ETNK1 (ethanolamine kinase 1)
- FAM222B (family with sequence similarity 222 member B)
- FAM53A (family with sequence similarity 53 member A)
- FBXO11 (F-box protein 11)
- FBXO28 (F-box protein 28)
- FBXO30 (F-box protein 30)
- FBXO5 (F-box protein 5)
- FHDC1 (FH2 domain containing 1)
- FREM2 (FRAS1 related extracellular matrix protein 2)
- GABRR2 (gamma-aminobutyric acid type A receptor rho2 subunit)
- GCLM (glutamate-cysteine ligase modifier subunit)
- GJA5 (gap junction protein alpha 5)
- GNA13 (G protein subunit alpha 13)
- GPSM1 (G protein signaling modulator 1)
- GRIN2A (glutamate ionotropic receptor NMDA type subunit 2A)
- GYG1 (glycogenin 1)
- HEPHL1 (hephaestin like 1)
- HGF (hepatocyte growth factor)
- HOMER1 (homer scaffolding protein 1)
- HOXA9 (homeobox A9)
- JAG1 (jagged canonical Notch ligand 1)
- KCNQ1 (potassium voltage-gated channel subfamily Q member 1)
- KDELR3 (KDEL endoplasmic reticulum protein retention receptor 3)
- KPNA2 (karyopherin subunit alpha 2)
- KPNA6 (karyopherin subunit alpha 6)
- L3MBTL4 (l(3)mbt-like 4 (Drosophila))
- LARP1 (La ribonucleoprotein domain family member 1)
- LEF1 (lymphoid enhancer binding factor 1)
- LMLN (leishmanolysin like peptidase)
- LOC420860 (transmembrane protein 14C-like)
- MAD2L1BP (MAD2L1 binding protein)
- MAP2 (microtubule associated protein 2)
- MAP7 (microtubule associated protein 7)
- MAPK4 (mitogen-activated protein kinase 4)
- MARK1 (microtubule affinity regulating kinase 1)
- MEIKIN (meiotic kinetochore factor)
- MIEF1 (mitochondrial elongation factor 1)
- MTDH (metadherin)
- NAB1 (NGFI-A binding protein 1)
- NABP1 (nucleic acid binding protein 1)
- NXNL2 (nucleoredoxin-like 2)
- OSBPL11 (oxysterol binding protein like 11)
- PAK2 (p21 (RAC1) activated kinase 2)
- PBLD (phenazine biosynthesis like protein domain containing)
- PCDH9 (protocadherin 9)
- PDK4 (pyruvate dehydrogenase kinase 4)
- PELI2 (pellino E3 ubiquitin protein ligase family member 2)
- PFKFB3 (6-phosphofructo-2-kinase/fructose-2,6-biphosphatase 3)
- PHAF1 (phagosome assembly factor 1)
- PHF20L1 (PHD finger protein 20 like 1)
- PHF21A (PHD finger protein 21A)
- PIK3C2A (phosphatidylinositol-4-phosphate 3-kinase catalytic subunit type 2 alpha)
- PIM1 (Pim-1 proto-oncogene, serine/threonine kinase)
- PLEKHG1 (pleckstrin homology and RhoGEF domain containing G1)
- PLEKHM3 (pleckstrin homology domain containing M3)
- PLOD2 (procollagen-lysine,2-oxoglutarate 5-dioxygenase 2)
- POM121C (POM121 transmembrane nucleoporin C)
- PPP3R1 (protein phosphatase 3 regulatory subunit B, alpha)
- PRKAA2 (protein kinase AMP-activated catalytic subunit alpha 2)
- PRKCD (protein kinase C delta)
- RAB31 (RAB31, member RAS oncogene family)
- RASSF3 (Ras association domain family member 3)
- RBM20 (RNA binding motif protein 20)
- RCOR1 (REST corepressor 1)
- RHBDL3 (rhomboid like 3)
- RPS6KA6 (ribosomal protein S6 kinase A6)
- SEC16A (SEC16 homolog A, endoplasmic reticulum export factor)
- SENP5 (SUMO1/sentrin specific peptidase 5)
- SLC12A2 (solute carrier family 12 member 2)
- SLC25A16 (solute carrier family 25 member 16)
- SLC30A7 (solute carrier family 30 member 7)
- SLC38A2 (solute carrier family 38 member 2)
- SLC45A4 (solute carrier family 45 member 4)
- SLC7A11 (solute carrier family 7 member 11)
- SNN (stannin)
- SSH2 (slingshot protein phosphatase 2)
- STK39 (serine/threonine kinase 39)
- STRBP (spermatid perinuclear RNA binding protein)
- SULF1 (sulfatase 1)
- TASOR (transcription activation suppressor)
- TBC1D4 (TBC1 domain family member 4)
- TET2 (tet methylcytosine dioxygenase 2)
- TMEM106B (transmembrane protein 106B)
- TNFRSF19 (TNF receptor superfamily member 19)
- TNRC6C (trinucleotide repeat containing 6C)
- TRIB2 (tribbles pseudokinase 2)
- TRPC3 (transient receptor potential cation channel subfamily C member 3)
- TSLIG3A (tRNA splicing ligase complex subunit 3A)
- TSPAN17 (tetraspanin 17)
- TSTD1 (thiosulfate sulfurtransferase like domain containing 1)
- TTC37 (tetratricopeptide repeat domain 37)
- TTPAL (alpha tocopherol transfer protein like)
- UACA (uveal autoantigen with coiled-coil domains and ankyrin repeats)
- UBE4B (ubiquitination factor E4B)
- UBR3 (ubiquitin protein ligase E3 component n-recognin 3 (putative))
- ULK1 (unc-51 like autophagy activating kinase 1)
- ULK2 (unc-51 like autophagy activating kinase 2)
- USP25 (ubiquitin specific peptidase 25)
- USP3 (ubiquitin specific peptidase 3)
- VAMP7 (vesicle associated membrane protein 7)
- VGLL4 (vestigial like family member 4)
- XKR6 (XK related 6)
- ZBTB18 (zinc finger and BTB domain containing 18)
- ZCCHC2 (zinc finger CCHC-type containing 2)
- ZDHHC6 (zinc finger DHHC-type containing 6)
- ZNF608 (zinc finger protein 608)
- ZSWIM6 (zinc finger SWIM-type containing 6)

Transcript models since retired from RefSeq, score 80 or more (203):
XM_003641234, XM_003641349, XM_004935284, XM_004935286, XM_004935549, XM_004935581, XM_004937722, XM_004937723, XM_004937725, XM_004937731, XM_004938271, XM_004938282, XM_004939175, XM_004939894, XM_004939917, XM_004939933, XM_004939934, XM_004940366, XM_004940450, XM_004941408, XM_004942428, XM_004942430, XM_004942952, XM_004944731, XM_004946521,
XM_004946522, XM_004947452, XM_004949386, XM_004949695, XM_015275173, XM_015275648, XM_015276135, XM_015276136, XM_015276224, XM_015276225, XM_015276226, XM_015276775, XM_015276949, XM_015277828, XM_015277832, XM_015277833, XM_015278297, XM_015278513, XM_015278514, XM_015278515, XM_015278680, XM_015278701, XM_015278741, XM_015278744, XM_015278750,
XM_015278755, XM_015278762, XM_015278890, XM_015278953, XM_015279041, XM_015279318, XM_015279327, XM_015279419, XM_015279420, XM_015279801, XM_015279802, XM_015280344, XM_015280736, XM_015281327, XM_015281331, XM_015281364, XM_015281443, XM_015281729, XM_015281730, XM_015281731, XM_015281732, XM_015282854, XM_015283899, XM_015283900, XM_015283921,
XM_015284104, XM_015284265, XM_015284266, XM_015284267, XM_015284293, XM_015284294, XM_015284303, XM_015284697, XM_015284705, XM_015284710, XM_015284806, XM_015285817, XM_015286311, XM_015286315, XM_015286320, XM_015286329, XM_015286332, XM_015286338, XM_015286341, XM_015286441, XM_015286464, XM_015286473, XM_015286485, XM_015286498, XM_015286507,
XM_015286510, XM_015286547, XM_015286558, XM_015286578, XM_015286581, XM_015286584, XM_015286598, XM_015286607, XM_015286613, XM_015286614, XM_015286616, XM_015286630, XM_015286633, XM_015286643, XM_015286652, XM_015286657, XM_015286680, XM_015286718, XM_015288794, XM_015288799, XM_015288805, XM_015288813, XM_015288956, XM_015289318, XM_015289319,
XM_015289322, XM_015289323, XM_015289325, XM_015289327, XM_015289328, XM_015289329, XM_015289330, XM_015289331, XM_015289332, XM_015289333, XM_015289334, XM_015289339, XM_015289340, XM_015289342, XM_015289637, XM_015289788, XM_015289883, XM_015289957, XM_015289969, XM_015290375, XM_015290495, XM_015290496, XM_015290497, XM_015290688, XM_015290814,
XM_015290911, XM_015291688, XM_015291689, XM_015291691, XM_015291728, XM_015291907, XM_015291913, XM_015291937, XM_015291940, XM_015291941, XM_015291942, XM_015291943, XM_015291944, XM_015291945, XM_015291947, XM_015292252, XM_015292264, XM_015292963, XM_015292964, XM_015293057, XM_015293226, XM_015293227, XM_015293396, XM_015293915, XM_015294096,
XM_015294488, XM_015294492, XM_015294493, XM_015294823, XM_015295758, XM_015295759, XM_015295760, XM_015295865, XM_015295941, XM_015296103, XM_015296510, XM_015296735, XM_015297371, XM_015297746, XM_015297974, XM_015297976, XM_414420, XM_414903, XM_415687, XM_416018, XM_416330, XM_417842, XM_418864, XM_420402, XM_422021,
XM_422416, XM_423746, XM_424482
